# tRNA processing

Organism: Rattus norvegicus
Source: Reactome, Enrichment Map gene sets
Note: members projected from human orthologs

Genes (2):
- Qng1 (Q-nucleotide N-glycosylase 1)
- Yrdc (yrdC N(6)-threonylcarbamoyltransferase domain containing)

Identifier: R-RNO-72306.1
